MEIS3 (Meis homeobox 3)
Homo sapiens, ChEA3, ARCHS4 co-expression library

Content: the 300 genes whose expression follows the factor's most closely across public RNA-seq samples

Co-expressed genes (300):
NLGN2 CELF3 B4GALNT4 SEPTIN3 GDI1 CLIP3 KIF3C BRSK1 PALM MAPK8IP1 CACNG7 LRRC4B KCNQ2 FAM171A2 NYAP1 PTPRS KIF1A BRSK2 ELAVL3 DPYSL5 SV2A ADGRL1 NRXN2 APC2 LINGO1
MEGF8 STMN3 ADGRB2 TUBB2B B3GAT1 CTXN1 KIF5C CRMP1 DPYSL4 DPYSL3 GRIK5 MGAT5B CADM4 CNTFR MAPT FAM219A REEP2 RBFOX2 FAM131B RIMS3 NCS1 TUBB3 SEZ6L2 APLP1 LMTK3
MAGED4B DIRAS1 PPFIA3 DLG4 LLGL1 IGLON5 RUNDC3A NUMBL ANKRD13B NCAM1 GPC2 RAB6B NPTXR RCOR2 EVI5L CELSR3 RAB3A TMEM59L MAPK8IP2 PLPPR3 PRR36 JPH4 GPSM1 PIANP PCBP4
TTBK1 ATCAY SCAMP5 MAP6 TMEM132A PIP5K1C CNIH2 SBK1 UCHL1 PDZD4 CTIF ATP1A3 MARCKSL1 MAP2 DNM1 ARHGAP33 GNAO1 CLIP2 APBB1 NSG2 DBN1 RIMS4 DCLK2 AGAP1 CALM3
PRRT2 CBARP PTOV1 DCHS1 SYNGAP1 TMEM151B PODXL2 GPRIN1 PHF21B NDRG4 LRP3 INA SYP OLFM2 NMNAT2 STXBP1 JPH3 CDK5R2 ZNF358 UNC13A CTNNA2 KIF1B SCN3B CLSTN1 TUBA1A
OLFM1 ARVCF SPTBN2 CNTNAP1 MAPRE3 ARHGEF25 ATN1 TAGLN3 NFASC SHC2 TUBB2A ATP9A MPP2 CA11 PTMS C2CD4C PSD KIF5A ARNT2 STMN4 NPM1P27 DTX3 ADAMTS7 ADGRB1 SCRN1
SYN1 CORO2B DUSP8 SLC8A2 CDK5R1 CTNND2 RABGAP1 APBA1 RTL8C ARHGAP35 FAM168A L1CAM MAP1A SEPTIN5 PACS2 SYT11 NKAIN1 DCTN1 SLC22A17 SLC17A7 ENO2 CELF5 PLPPR2 LY6H PTK7
CLSTN3 MAPK11 CADM3 EPB41L1 PNMA8B SPTAN1 MGAT3 TCAF1 FBXL19 SULT4A1 GPC1 CAMKV KLC2 UNC5A MEX3B ACAP3 CELSR2 GABBR1 CACNB3 PDXP SHC3 CRACD DLGAP4 RUSC2 KNDC1
BASP1 PRRC2B TTC9B CARHSP1 FSCN1 BSN ELFN2 GALNT17 MATCAP1 CDC42BPB SRCIN1 TTC3 CSNK1E CACNA1H SNPH PRKAR1B PHF24 HS6ST1 STX1A DCLK1 APBA2 PPP2R2C SMARCD3 SSBP3 RUFY3
PTPRD SCRT1 CEND1 KCNJ4 VSTM2L TAFA5 FAM163B ADCY1 YWHAG STX1B CBX1 MAGED1 SHISAL1 RGMA MTSS2 SGSM2 MAPK8IP3 PIK3R2 CAMK2A GRIN1 MAP3K10 PACSIN1 ARHGEF4 KIF21B CHD5
FXYD6 KALRN PNMA2 GNG3 SLC6A17 TMEFF1 THY1 RTN1 SMARCA4 NSMF CAMK2N1 NRSN2 NREP ARHGEF9 GAP43 RERE SRRM3 PNMA8A SNCB MARK4 DISP3 EFS SREBF2 LARP6 PKD1
PPP2R5B DOCK3 ANK2 ASPNAT KCNJ9 SOX12 SMIM10L2A GNB1 SAMD14 TMEM178B HPCAL4 MRC2 VANGL2 TUB ABI2 MAGED4 FAM171A1 SYT7 NEO1 SYNGR1 DYNLL2 KIAA1549L NGRN AP2A1 GDAP1L1
